Organism: Homo sapiens
Source: Harmonizome dataset Reactome Pathways 2014
Set type: pathway

Genes (121):
ABCC5, ACAN, AGRN, ARSB, B3GALT6, B3GAT1, B3GAT2, B3GAT3, B3GNT1, B3GNT2, B3GNT3, B3GNT4, B3GNT7, B4GALT1, B4GALT2, B4GALT3, B4GALT4, B4GALT5, B4GALT6, B4GALT7, BCAN, BGN, CD44, CHP1, CHPF,
CHPF2, CHST1, CHST11, CHST12, CHST13, CHST14, CHST15, CHST2, CHST3, CHST5, CHST6, CHST7, CHST9, CHSY1, CHSY3, CSGALNACT1, CSGALNACT2, CSPG4, CSPG5, DCN, DSE, DSEL, EXT1, EXT2, FMOD,
GLB1, GLB1L, GLCE, GNS, GPC1, GPC2, GPC3, GPC4, GPC5, GPC6, GUSB, GXYLT1, GXYLT2, HAS1, HAS2, HAS3, HEXA, HEXB, HMMR, HPSE, HPSE2, HS2ST1, HS3ST1, HS3ST2, HS3ST3A1,
HS3ST3B1, HS3ST4, HS3ST5, HS3ST6, HS6ST1, HS6ST2, HS6ST3, HSPG2, HYAL1, HYAL2, HYAL3, IDS, IDUA, KERA, LUM, LYVE1, NAGLU, NCAN, NDST1, NDST2, NDST3, NDST4, OGN, OMD, PAPSS1,
PAPSS2, PRELP, SDC1, SDC2, SDC3, SDC4, SGSH, SLC26A1, SLC26A2, SLC35B2, SLC35B3, SLC35D2, SLC9A1, ST3GAL1, ST3GAL2, ST3GAL3, ST3GAL4, ST3GAL6, STAB2, UST, VCAN

Gene set: Defective EXT2 causes exostoses 2
Link: http://www.reactome.org/PathwayBrowser/#/R-HSA-3656237
